Organism: Homo sapiens
Source: Alliance of Genome Resources disease annotations
Evidence codes: IAGP association of genotype and phenotype

Associated genes (1):
- GNB3 (G protein subunit beta 3): implicated, IAGP

Disease: congenital stationary night blindness 1H
A congenital stationary night blindness characterized by autosomal recessive inheritance that has material basis in homozygous or compound heterozygous mutation in the GNB3 gene on chromosome 12p13.
Identifier: DOID:0110866
Synonyms: congenital stationary night blindness type 1H; CSNB1H
Parent terms: is a congenital stationary night blindness; is a autosomal recessive disease
